Pongo abelii: curated Gene Ontology annotations (part 2 of 20)
Source: UniProt-GOA
Evidence codes: IC inferred by curator; IDA direct assay; ISS sequence or structural similarity; NAS non-traceable author statement; ND no data

androgen receptor signaling pathway (biological process, GO:0030521)
- DDX5: involved in, ISS

angiogenesis (biological process, GO:0001525)
- SLC31A1 (High affinity copper uptake protein 1): involved in, ISS
- DKFZp459C1015: involved in, ISS

anterior/posterior axis specification (biological process, GO:0009948)
- WLS: involved in, ISS

anterior/posterior pattern specification (biological process, GO:0009952)
- SMAD2 (SMAD family member 2): involved in, ISS

anterograde axonal protein transport (biological process, GO:0099641)
- KIF5A (Kinesin heavy chain isoform 5A): involved in, ISS

anterograde axonal transport (biological process, GO:0008089)
- BLOC1S1: involved in, ISS
- AP3S2 (AP-3 complex subunit sigma-2): involved in, ISS
- AP3M1 (AP-3 complex subunit mu-1): involved in, ISS

anterograde synaptic vesicle transport (biological process, GO:0048490)
- BLOC1S1: involved in, ISS
- AP3S2: involved in, ISS
- AP3M1: involved in, ISS

antibacterial humoral response (biological process, GO:0019731)
- RNASE4 (Ribonuclease 4): involved in, ISS

antibacterial innate immune response (biological process, GO:0140367)
- MPEG1 (Macrophage-expressed gene 1 protein): involved in, ISS
- UMOD (Uromodulin): involved in, ISS

antigen processing and presentation following phagocytosis (biological process, GO:0002747)
- ARL8B (ADP-ribosylation factor-like protein 8B): involved in, ISS

antigen processing and presentation of exogenous peptide antigen (biological process, GO:0002478)
- MPEG1: involved in, ISS

antigen processing and presentation of exogenous peptide antigen via MHC class I (biological process, GO:0042590)
- MPEG1: involved in, ISS

antigen processing and presentation of exogenous peptide antigen via MHC class II (biological process, GO:0019886)
- LGMN (Legumain): involved in, ISS

antigen processing and presentation of polysaccharide antigen via MHC class II (biological process, GO:0002505)
- ARL8B: involved in, ISS

antiviral innate immune response (biological process, GO:0140374)
- SERINC3 (Serine incorporator 3): involved in, ISS
- PBLD (Phenazine biosynthesis-like domain-containing protein): involved in, ISS
- DHX35 (Probable ATP-dependent RNA helicase DHX35): involved in, ISS

apical junction assembly (biological process, GO:0043297)
- RHOC (Rho-related GTP-binding protein RhoC): involved in, ISS
- RHOA: involved in, ISS

apoptotic DNA fragmentation (biological process, GO:0006309)
- NME1: involved in, ISS

apoptotic cell clearance (biological process, GO:0043277)
- ALOX15 (Polyunsaturated fatty acid lipoxygenase ALOX15): involved in, ISS

apoptotic nuclear changes (biological process, GO:0030262)
- CDK5RAP3 (CDK5 regulatory subunit-associated protein 3): involved in, ISS

apoptotic process (biological process, GO:0006915)
- RIPK1: involved in, ISS
- CYFIP2 (Cytoplasmic FMR1-interacting protein 2): involved in, ISS
- ERCC3: involved in, ISS
- NSG1: involved in, ISS
- TCHP (Trichoplein keratin filament-binding protein): involved in, ISS
- PBLD: involved in, ISS
- FASTKD2: involved in, ISS
- FADD: involved in, ISS
- CASP8 (Caspase-8): involved in, ISS

apoptotic signaling pathway (biological process, GO:0097190)
- CRADD (Death domain-containing protein CRADD): involved in, ISS

arachidonate metabolic process (biological process, GO:0019369)
- ALOX15: involved in, ISS
- DKFZp469M2229 (CYP4F11): involved in, ISS
- PLA2G4A (Cytosolic phospholipase A2): involved in, ISS

arginyl-tRNA aminoacylation (biological process, GO:0006420)
- RARS1 (Arginine--tRNA ligase, cytoplasmic): involved in, ISS

ascorbate homeostasis (biological process, GO:0140576)
- CYB561 (Transmembrane ascorbate-dependent reductase CYB561): involved in, ISS
- CYBRD1 (Plasma membrane ascorbate-dependent reductase CYBRD1): involved in, ISS

asparagine transport (biological process, GO:0006867)
- SLC38A7: involved in, ISS

aspartate metabolic process (biological process, GO:0006531)
- GOT2: involved in, ISS
- GOT1: involved in, ISS

aspartate transmembrane transport (biological process, GO:0015810)
- SLC25A12: involved in, ISS

attachment of GPI anchor to protein (biological process, GO:0016255)
- PIGK (GPI-anchor transamidase): involved in, ISS

attachment of mitotic spindle microtubules to kinetochore (biological process, GO:0051315)
- SEH1L (Nucleoporin SEH1): involved in, ISS
- MAPRE1 (Microtubule-associated protein RP/EB family member 1): involved in, ISS
- MIS12 (Protein MIS12 homolog): involved in, ISS

auditory receptor cell development (biological process, GO:0060117)
- PDZD7 (PDZ domain-containing protein 7): acts upstream of or within, ISS

auditory receptor cell stereocilium organization (biological process, GO:0060088)
- PDZD7: acts upstream of or within, ISS

autophagosome assembly (biological process, GO:0000045)
- VMP1 (Vacuole membrane protein 1): involved in, ISS
- RAB33B (Ras-related protein Rab-33B): involved in, ISS
- BECN1 (Beclin-1): involved in, ISS
- WDR45B (WD repeat domain phosphoinositide-interacting protein 3): involved in, ISS
- ATG13 (Autophagy-related protein 13): involved in, ISS
- ATG9A (Autophagy-related protein 9A): involved in, ISS
- TMEM41B (Transmembrane protein 41B): involved in, ISS

autophagosome maturation (biological process, GO:0097352)
- TECPR1 (Tectonin beta-propeller repeat-containing protein 1): involved in, ISS
- SNAP29 (Synaptosomal-associated protein 29): involved in, ISS
- VAMP8 (Vesicle-associated membrane protein 8): involved in, ISS

autophagosome membrane docking (biological process, GO:0016240)
- VMP1: involved in, ISS

autophagosome-lysosome fusion (biological process, GO:0061909)
- RAB2A: involved in, ISS
- ARL8B: involved in, ISS

autophagy (biological process, GO:0006914)
- VMP1: involved in, ISS
- BECN1: involved in, ISS
- SQSTM1: involved in, ISS
- TECPR1: involved in, ISS
- TRAPPC4 (Trafficking protein particle complex subunit 4): involved in, ISS
- ATG5 (Autophagy protein 5): involved in, ISS
- GBA1 (Lysosomal acid glucosylceramidase): involved in, ISS
- ATG4A (Cysteine protease ATG4A): involved in, ISS

axon development (biological process, GO:0061564)
- MAP7D2 (MAP7 domain-containing protein 2): involved in, ISS
- GRM7: involved in, ISS

axon guidance (biological process, GO:0007411)
- SEMA3C (Semaphorin-3C): involved in, ISS
- USP33 (Ubiquitin carboxyl-terminal hydrolase 33): involved in, ISS

axoneme assembly (biological process, GO:0035082)
- STK36 (Serine/threonine-protein kinase 36): involved in, ISS

axonogenesis (biological process, GO:0007409)
- SHTN1: involved in, ISS
- ATL1 (Atlastin-1): involved in, ISS
- CTNNA2 (Catenin alpha-2): involved in, ISS
- RAB8A: involved in, ISS
- RAB10: involved in, ISS

barbed-end actin filament capping (biological process, GO:0051016)
- EPS8: involved in, ISS

base-excision repair (biological process, GO:0006284)
- RPA1: involved in, ISS
- RPA2: involved in, ISS

basement membrane disassembly (biological process, GO:0034769)
- HPN (Serine protease hepsin): involved in, ISS

basophil activation involved in immune response (biological process, GO:0002276)
- ENPP3: involved in, ISS

beta-alanine biosynthetic process (biological process, GO:0019483)
- UPB1 (Beta-ureidopropionase): involved in, ISS

beta-glucoside catabolic process (biological process, GO:1901805)
- GBA3 (Cytosolic beta-glucosidase): involved in, ISS

bicarbonate transport (biological process, GO:0015701)
- CFTR (Cystic fibrosis transmembrane conductance regulator): involved in, ISS

bicellular tight junction assembly (biological process, GO:0070830)
- SLC39A9 (Zinc transporter ZIP9): involved in, ISS

bile acid metabolic process (biological process, GO:0008206)
- UGT2A3 (UDP-glucuronosyltransferase 2A3): involved in, ISS
- AKR1C1 (Aldo-keto reductase family 1 member C1): involved in, ISS

biological_process (biological process, GO:0008150)
- DKFZp469D1917 (Putative WW-binding domain-containing protein): involved in, ND
- FLYWCH2 (FLYWCH family member 2): involved in, ND

blastocyst growth (biological process, GO:0001832)
- NBN: involved in, ISS

blood vessel development (biological process, GO:0001568)
- MEF2C: involved in, ISS

blood vessel diameter maintenance (biological process, GO:0097746)
- ITGB1BP1: involved in, ISS

blood vessel endothelial cell proliferation involved in sprouting angiogenesis (biological process, GO:0002043)
- ITGB1BP1: involved in, ISS

blood vessel remodeling (biological process, GO:0001974)
- MEF2C: involved in, ISS

bone development (biological process, GO:0060348)
- DYM: involved in, ISS

bone marrow development (biological process, GO:0048539)
- SBDS (Ribosome maturation protein SBDS): involved in, ISS

bone maturation (biological process, GO:0070977)
- MBTPS2 (Membrane-bound transcription factor site-2 protease): involved in, ISS

bone mineralization (biological process, GO:0030282)
- SBDS: involved in, ISS
- ALOX15: involved in, ISS

bone morphogenesis (biological process, GO:0060349)
- ATG9A: involved in, ISS

bone resorption (biological process, GO:0045453)
- TPP1 (Tripeptidyl-peptidase 1): involved in, ISS

box H/ACA sno(s)RNA 3'-end processing (biological process, GO:0000495)
- PARN (Poly(A)-specific ribonuclease PARN): involved in, ISS

bradykinin catabolic process (biological process, GO:0010815)
- MME: involved in, ISS

brain development (biological process, GO:0007420)
- DKFZp469O1635: involved in, ISS
- TMX2 (Thioredoxin-related transmembrane protein 2): involved in, ISS
- TBC1D23 (TBC1 domain family member 23): involved in, ISS
- SOX6 (Transcription factor SOX-6): involved in, ISS
- RAB18 (Ras-related protein Rab-18): involved in, ISS
- NDUFS4 (NADH dehydrogenase [ubiquinone] iron-sulfur protein 4, mitochondrial): involved in, ISS
- UFM1 (Ubiquitin-fold modifier 1): involved in, ISS
- TUBGCP2 (Gamma-tubulin complex component 2): involved in, ISS

brain morphogenesis (biological process, GO:0048854)
- CTNNA2: involved in, ISS

branch elongation involved in ureteric bud branching (biological process, GO:0060681)
- FGF1: involved in, ISS

branched-chain amino acid catabolic process (biological process, GO:0009083)
- IVD: involved in, ISS
- SLC25A44 (Solute carrier family 25 member 44): involved in, ISS

branched-chain amino acid transport (biological process, GO:0015803)
- SLC25A44: involved in, ISS

brown fat cell differentiation (biological process, GO:0050873)
- BCAT2 (Branched-chain-amino-acid aminotransferase, mitochondrial): acts upstream of negative effect, ISS
- SLC39A13 (Zinc transporter ZIP13): involved in, ISS

calcineurin-NFAT signaling cascade (biological process, GO:0033173)
- ADGRB2: involved in, ISS

calcium import into the mitochondrion (biological process, GO:0036444)
- HSPA9 (Stress-70 protein, mitochondrial): involved in, ISS

calcium ion regulated lysosome exocytosis (biological process, GO:1990927)
- ARL8B: involved in, ISS

calcium ion transmembrane transport (biological process, GO:0070588)
- TMCO1: involved in, ISS

calcium ion transport (biological process, GO:0006816)
- PANX1: involved in, ISS
- ATP2C1: involved in, ISS

calcium-dependent cell-cell adhesion (biological process, GO:0016339)
- ATP2C1: involved in, ISS

calcium-ion regulated exocytosis (biological process, GO:0017156)
- VAMP7 (Vesicle-associated membrane protein 7): involved in, ISS PMID:14993220

camera-type eye development (biological process, GO:0043010)
- STRA6 (Receptor for retinol uptake STRA6): involved in, ISS

canonical glycolysis (biological process, GO:0061621)
- ENO1 (Alpha-enolase): involved in, ISS

cap-dependent translational initiation (biological process, GO:0002191)
- EIF3D (Eukaryotic translation initiation factor 3 subunit D): involved in, ISS

carbohydrate catabolic process (biological process, GO:0016052)
- ENOSF1 (Mitochondrial enolase superfamily member 1): involved in, ISS

carbohydrate metabolic process (biological process, GO:0005975)
- RPE (Ribulose-phosphate 3-epimerase): involved in, ISS

carbon dioxide transmembrane transport (biological process, GO:0035378)
- AQP1: involved in, ISS

carbon dioxide transport (biological process, GO:0015670)
- AQP1: involved in, ISS

cardiac chamber ballooning (biological process, GO:0003242)
- ADPRHL1 (Inactive ADP-ribosyltransferase ARH2): involved in, ISS

cardiac epithelial to mesenchymal transition (biological process, GO:0060317)
- TGFB2 (Transforming growth factor beta): involved in, ISS
- TGFBR1: involved in, ISS

cardiac muscle cell development (biological process, GO:0055013)
- CXADR: involved in, ISS

cardiac muscle cell proliferation (biological process, GO:0060038)
- TGFB2: involved in, ISS

cardiac myofibril assembly (biological process, GO:0055003)
- ADPRHL1: involved in, ISS

cardiac ventricle formation (biological process, GO:0003211)
- MEF2C: involved in, ISS

cardioblast differentiation (biological process, GO:0010002)
- TGFB2: involved in, ISS

cardiocyte differentiation (biological process, GO:0035051)
- MEF2C: involved in, ISS

carnitine biosynthetic process (biological process, GO:0045329)
- BBOX1 (Gamma-butyrobetaine dioxygenase): involved in, ISS

carnitine transmembrane transport (biological process, GO:1902603)
- SLC16A9 (Monocarboxylate transporter 9): involved in, ISS

carotene catabolic process (biological process, GO:0016121)
- BCO2 (Carotenoid-cleaving dioxygenase, mitochondrial): involved in, ISS

cartilage condensation (biological process, GO:0001502)
- SOX6: involved in, ISS

cartilage development (biological process, GO:0051216)
- CREB3L2 (Cyclic AMP-responsive element-binding protein 3-like protein 2): involved in, ISS
- SOX6: involved in, ISS

caveola assembly (biological process, GO:0070836)
- ILK (Scaffold protein ILK): involved in, ISS
- CAV2 (Caveolin-2): involved in, ISS PMID:12633858

cell adhesion (biological process, GO:0007155)
- DKFZp459G1317 (Angiogenic factor with G patch and FHA domains 1): involved in, ISS
- AOC3: involved in, ISS
- IBSP (Integrin-binding sialoprotein): involved in, ISS
- FERMT1 (Fermitin family homolog 1): involved in, ISS

cell adhesion mediated by integrin (biological process, GO:0033627)
- ITGB1 (Integrin beta-1): involved in, ISS

cell chemotaxis (biological process, GO:0060326)
- ELMO2 (Engulfment and cell motility protein 2): involved in, ISS

cell cycle phase transition (biological process, GO:0044770)
- UBE2L3 (Ubiquitin-conjugating enzyme E2 L3): involved in, ISS

cell division (biological process, GO:0051301)
- GNAI1: involved in, ISS
- BIRC5: involved in, ISS

cell fate commitment (biological process, GO:0045165)
- SMAD2: involved in, ISS

cell junction assembly (biological process, GO:0034329)
- VMP1: involved in, ISS
- CAPZA1 (F-actin-capping protein subunit alpha-1): involved in, ISS
- RHOA: involved in, ISS

cell migration (biological process, GO:0016477)
- MISP (Mitotic interactor and substrate of PLK1): involved in, ISS
- TGFB2: involved in, ISS
- TNFAIP1 (BTB/POZ domain-containing adapter for CUL3-mediated RhoA degradation protein 2): involved in, ISS
- AVL9 (Late secretory pathway protein AVL9 homolog): involved in, ISS
- GPC6 (Glypican-6): involved in, ISS
- RHOA: involved in, ISS
- PHB2: involved in, ISS
- USP33: involved in, ISS
- DKFZp469K101 (Aminopeptidase): involved in, ISS

cell morphogenesis (biological process, GO:0000902)
- TGFB2: involved in, ISS
- DKFZp468I1913: involved in, ISS PMID:15860730

cell population proliferation (biological process, GO:0008283)
- UBE2L3: involved in, ISS
- POC1B (POC1 centriolar protein homolog B): involved in, ISS
- SLC20A1 (Sodium-dependent phosphate transporter 1): involved in, ISS
- CDK5RAP3: involved in, ISS
- YPEL5 (Protein yippee-like 5): involved in, ISS
- OGFOD1 (Prolyl 3-hydroxylase OGFOD1): involved in, ISS
- DKFZp469K101: involved in, ISS

cell redox homeostasis (biological process, GO:0045454)
- NFE2L1 (Endoplasmic reticulum membrane sensor NFE2L1): involved in, ISS PMID:10601325; involved in, ISS PMID:11342101
- SEPHS1: involved in, ISS

cell surface receptor signaling pathway (biological process, GO:0007166)
- TSPAN12 (Tetraspanin-12): involved in, ISS

cell surface receptor signaling pathway via JAK-STAT (biological process, GO:0007259)
- DKFZp459D206 (Signal transducer and activator of transcription): involved in, ISS

cell volume homeostasis (biological process, GO:0006884)
- AQP1: involved in, ISS

cell-cell adhesion (biological process, GO:0098609)
- VMP1: involved in, ISS
- CYFIP2: involved in, ISS
- FLRT3 (Leucine-rich repeat transmembrane protein FLRT3): involved in, ISS
- DKFZp459C1015: involved in, ISS
- CDH2 (Cadherin-2): involved in, ISS
- CTNNA2: involved in, ISS
- FBLIM1 (Filamin-binding LIM protein 1): involved in, ISS

cell-cell adhesion mediated by cadherin (biological process, GO:0044331)
- CDH2: involved in, ISS

cell-cell junction assembly (biological process, GO:0007043)
- PKP4: involved in, ISS
- FLCN (Folliculin): involved in, ISS
- CDH2: involved in, ISS

cell-cell junction organization (biological process, GO:0045216)
- CXADR: involved in, ISS
- TGFB2: involved in, ISS
- TGFB3 (Transforming growth factor beta): involved in, ISS
- TGFB1: involved in, ISS

cell-matrix adhesion (biological process, GO:0007160)
- MKLN1: involved in, ISS

cell-substrate junction organization (biological process, GO:0150115)
- RAB8B (Ras-related protein Rab-8B): involved in, ISS

cellular detoxification of aldehyde (biological process, GO:0110095)
- AKR1A1 (Aldo-keto reductase family 1 member A1): involved in, ISS

cellular heat acclimation (biological process, GO:0070370)
- RBBP7 (Histone-binding protein RBBP7): involved in, ISS

cellular homeostasis (biological process, GO:0019725)
- AQP1: involved in, ISS

cellular hyperosmotic response (biological process, GO:0071474)
- AQP1: involved in, ISS

cellular oxidant detoxification (biological process, GO:0098869)
- SESN2: involved in, ISS

cellular respiration (biological process, GO:0045333)
- NDUFS1 (NADH-ubiquinone oxidoreductase 75 kDa subunit, mitochondrial): involved in, ISS
- SLC25A12: involved in, ISS

cellular response to L-arginine (biological process, GO:1903577)
- CASTOR1 (Cytosolic arginine sensor for mTORC1 subunit 1): involved in, ISS

cellular response to UV (biological process, GO:0034644)
- EIF2S1: involved in, ISS
- RHBDD1: involved in, ISS
- AQP1: involved in, ISS

cellular response to UV-A (biological process, GO:0071492)
- TIMP1 (Metalloproteinase inhibitor 1): involved in, ISS
- MME: involved in, ISS

cellular response to UV-B (biological process, GO:0071493)
- MME: involved in, ISS

cellular response to acidic pH (biological process, GO:0071468)
- CHP1 (Calcineurin B homologous protein 1): involved in, ISS

cellular response to amino acid starvation (biological process, GO:0034198)
- EIF2S1: involved in, ISS
- ITFG2 (KICSTOR complex protein ITFG2): involved in, ISS
- GPR155 (Lysosomal cholesterol signaling protein): involved in, ISS

cellular response to amino acid stimulus (biological process, GO:0071230)
- CPEB1 (Cytoplasmic polyadenylation element-binding protein 1): involved in, ISS
- LAMTOR1 (Ragulator complex protein LAMTOR1): involved in, ISS
- LAMTOR4 (Ragulator complex protein LAMTOR4): involved in, ISS
- LAMTOR3 (Ragulator complex protein LAMTOR3): involved in, ISS

cellular response to brain-derived neurotrophic factor stimulus (biological process, GO:1990416)
- WASF1: involved in, ISS

cellular response to cAMP (biological process, GO:0071320)
- CFTR: involved in, ISS
- AQP1: involved in, ISS
- RAP1B: involved in, ISS
- DMTN: involved in, ISS

cellular response to cadmium ion (biological process, GO:0071276)
- SUMO1 (Small ubiquitin-related modifier 1): involved in, ISS

cellular response to calcium ion (biological process, GO:0071277)
- MEF2A (Myocyte-specific enhancer factor 2A): involved in, ISS
- AKR1C3: involved in, ISS
- MEF2C: involved in, ISS
- ALOX15: involved in, ISS
- CPNE3: involved in, ISS

cellular response to caloric restriction (biological process, GO:0061433)
- SIRT2 (NAD-dependent protein deacetylase sirtuin-2): involved in, ISS

cellular response to chemokine (biological process, GO:1990869)
- RHOA: involved in, ISS

cellular response to cholesterol (biological process, GO:0071397)
- GPR155: involved in, ISS
- NFE2L1: involved in, ISS PMID:29149604

cellular response to copper ion (biological process, GO:0071280)
- AQP1: involved in, ISS

cellular response to corticosteroid stimulus (biological process, GO:0071384)
- AKR1C3: involved in, ISS

cellular response to corticotropin-releasing hormone stimulus (biological process, GO:0071376)
- NR4A2: involved in, ISS

cellular response to cytokine stimulus (biological process, GO:0071345)
- MME: involved in, ISS

cellular response to decreased oxygen levels (biological process, GO:0036294)
- PICK1 (PRKCA-binding protein): involved in, ISS

cellular response to dexamethasone stimulus (biological process, GO:0071549)
- AQP1: involved in, ISS

cellular response to epidermal growth factor stimulus (biological process, GO:0071364)
- EEF1A1 (Elongation factor 1-alpha 1): involved in, ISS

cellular response to epinephrine stimulus (biological process, GO:0071872)
- SIRT2: involved in, ISS

cellular response to exogenous dsRNA (biological process, GO:0071360)
- DHX9: involved in, ISS

cellular response to fibroblast growth factor stimulus (biological process, GO:0044344)
- ITGB1BP1: involved in, ISS

cellular response to fluid shear stress (biological process, GO:0071498)
- HDAC3 (Histone deacetylase 3): involved in, ISS
- MEF2C: involved in, ISS
- DKFZp459G172 (MTSS1): involved in, ISS

cellular response to forskolin (biological process, GO:1904322)
- GNAI1: involved in, ISS
- CFTR: involved in, ISS

cellular response to fructose stimulus (biological process, GO:0071332)
- SLC2A5 (Solute carrier family 2, facilitated glucose transporter member 5): involved in, ISS

cellular response to glucocorticoid stimulus (biological process, GO:0071385)
- UBE2L3: involved in, ISS
- NR3C1 (Glucocorticoid receptor): involved in, ISS
- ANXA1: involved in, ISS

cellular response to glucose starvation (biological process, GO:0042149)
- BECN1: involved in, ISS
- PLIN3 (Perilipin-3): involved in, ISS
- PRKAA1 (5'-AMP-activated protein kinase catalytic subunit alpha-1): involved in, ISS
- NUAK2: involved in, ISS
- PIK3R4 (Phosphoinositide 3-kinase regulatory subunit 4): involved in, ISS
- KAT5: involved in, ISS
- PRKAA2 (5'-AMP-activated protein kinase catalytic subunit alpha-2): involved in, ISS
- ITFG2: involved in, ISS
- PICK1: involved in, ISS

cellular response to glucose stimulus (biological process, GO:0071333)
- UCP2: involved in, ISS
- PCK1 (Phosphoenolpyruvate carboxykinase, cytosolic [GTP]): involved in, ISS
- SLC39A14 (Metal cation symporter ZIP14): involved in, ISS

cellular response to growth factor stimulus (biological process, GO:0071363)
- SHC1 (SHC-transforming protein 1): involved in, ISS
- IBSP: involved in, ISS
- CPNE3: involved in, ISS

cellular response to heat (biological process, GO:0034605)
- FGF1: involved in, ISS
- SUMO1: involved in, ISS

cellular response to histamine (biological process, GO:0071420)
- GABRG2 (Gamma-aminobutyric acid receptor subunit gamma-2): involved in, ISS

cellular response to hydrogen peroxide (biological process, GO:0070301)
- AQP1: involved in, ISS

cellular response to hydroxyurea (biological process, GO:0072711)
- RTF2 (Replication termination factor 2): involved in, ISS

cellular response to hypoxia (biological process, GO:0071456)
- AK4 (Adenylate kinase 4, mitochondrial): acts upstream of, ISS
- CPEB1: involved in, ISS
- AQP1: involved in, ISS
- SIRT2: involved in, ISS
- FAM162A (Protein FAM162A): involved in, ISS

cellular response to increased oxygen levels (biological process, GO:0036295)
- ATP6V0D1 (V-type proton ATPase subunit d 1): involved in, ISS
- ATP6V1A (V-type proton ATPase catalytic subunit A): involved in, ISS
- VMA12 (Vacuolar ATPase assembly protein VMA12): involved in, ISS

cellular response to insulin stimulus (biological process, GO:0032869)
- PCK1: involved in, ISS
- CPEB1: involved in, ISS
- SLC39A14: involved in, ISS
- MAPKAP1: involved in, ISS
- PIK3R1 (Phosphatidylinositol 3-kinase regulatory subunit alpha): involved in, ISS
- RAB8A: involved in, ISS
- RAB10: involved in, ISS

cellular response to interferon-alpha (biological process, GO:0035457)
- DKFZp459F079 (2'-5' oligoadenylate synthase): involved in, ISS

cellular response to interferon-beta (biological process, GO:0035458)
- CAMK2A (Calcium/calmodulin-dependent protein kinase type II subunit alpha): involved in, ISS

cellular response to interleukin-13 (biological process, GO:0035963)
- ALOX15: involved in, ISS

cellular response to interleukin-6 (biological process, GO:0071354)
- ST3GAL6 (Type 2 lactosamine alpha-2,3-sialyltransferase): involved in, ISS

cellular response to jasmonic acid stimulus (biological process, GO:0071395)
- AKR1C3: involved in, ISS

cellular response to leucine starvation (biological process, GO:1990253)
- SESN2: involved in, ISS

cellular response to lipopolysaccharide (biological process, GO:0071222)
- MEF2C: involved in, ISS
- PAF1 (RNA polymerase II-associated factor 1 homolog): involved in, ISS
- CHMP5 (Charged multivesicular body protein 5): involved in, ISS

cellular response to low-density lipoprotein particle stimulus (biological process, GO:0071404)
- ITGB1: involved in, ISS

cellular response to mechanical stimulus (biological process, GO:0071260)
- AQP1: involved in, ISS

cellular response to mercury ion (biological process, GO:0071288)
- AQP1: involved in, ISS

cellular response to muramyl dipeptide (biological process, GO:0071225)
- CHMP5: involved in, ISS

cellular response to nerve growth factor stimulus (biological process, GO:1990090)
- EHD1 (EH domain-containing protein 1): involved in, ISS

cellular response to nutrient levels (biological process, GO:0031669)
- MIOS (GATOR2 complex protein MIOS): involved in, ISS
- SEH1L: involved in, ISS
- PRKAA1: involved in, ISS
- PRKAA2: involved in, ISS

cellular response to oxidative stress (biological process, GO:0034599)
- KEAP1 (Kelch-like ECH-associated protein 1): involved in, ISS
- PYCR1: involved in, ISS
- PPARGC1A (Peroxisome proliferator-activated receptor gamma coactivator 1-alpha): involved in, ISS
- NFE2L1: involved in, ISS PMID:20385086; involved in, ISS PMID:10601325; involved in, ISS PMID:11342101
- PYROXD1 (tRNA ligase complex-associated NAD(P)H dehydrogenase PYROXD1): involved in, ISS
- SESN2: involved in, ISS
- PYCR2: involved in, ISS
- SIRT2: involved in, ISS
- NQO1 (NAD(P)H dehydrogenase [quinone] 1): involved in, ISS
- PNPT1: involved in, ISS

cellular response to parathyroid hormone stimulus (biological process, GO:0071374)
- MEF2C: involved in, ISS

cellular response to prostaglandin D stimulus (biological process, GO:0071799)
- AKR1C3: involved in, ISS (occurs in epithelial cell of prostate)

cellular response to prostaglandin stimulus (biological process, GO:0071379)
- AKR1C3: involved in, ISS

cellular response to retinoic acid (biological process, GO:0071300)
- AQP1: involved in, ISS

cellular response to salt stress (biological process, GO:0071472)
- AQP1: involved in, ISS

cellular response to starvation (biological process, GO:0009267)
- WDR45B: involved in, ISS
- FNIP1 (UDENN FNIP1/2-type domain-containing protein): involved in, ISS

cellular response to steroid hormone stimulus (biological process, GO:0071383)
- UBE2L3: involved in, ISS
- NR3C1: involved in, ISS

cellular response to transforming growth factor beta stimulus (biological process, GO:0071560)
- MEF2C: involved in, ISS
- TGFB1: involved in, ISS

cellular response to trichostatin A (biological process, GO:0035984)
- MEF2C: involved in, ISS

cellular response to tumor cell (biological process, GO:0071228)
- TXNIP (Thioredoxin-interacting protein): involved in, ISS

cellular response to tumor necrosis factor (biological process, GO:0071356)
- CHI3L1 (Chitinase-3-like protein 1): involved in, ISS
- ZFAND6 (AN1-type zinc finger protein 6): involved in, ISS

cellular response to type II interferon (biological process, GO:0071346)
- GBP6 (Guanylate-binding protein 6): involved in, ISS (occurs in macrophage)

cellular response to unfolded protein (biological process, GO:0034620)
- RHBDD1: involved in, ISS
- OPTN: involved in, ISS

cellular response to vascular endothelial growth factor stimulus (biological process, GO:0035924)
- ITGB1BP1: involved in, ISS

cellular response to xenobiotic stimulus (biological process, GO:0071466)
- RBM22 (Pre-mRNA-splicing factor RBM22): involved in, ISS
- MEF2C: involved in, ISS

cellular response to zinc ion (biological process, GO:0071294)
- MT2 (Metallothionein-2): involved in, ISS

cellular senescence (biological process, GO:0090398)
- ID2 (DNA-binding protein inhibitor ID-2): involved in, ISS

central nervous system development (biological process, GO:0007417)
- COX7B (Cytochrome c oxidase subunit 7B, mitochondrial): involved in, ISS
- DHX30 (ATP-dependent RNA helicase DHX30): involved in, ISS

central nervous system maturation (biological process, GO:0021626)
- ATP6AP2 (Renin receptor): involved in, ISS

central nervous system neuron development (biological process, GO:0021954)
- PALS1 (Protein PALS1): involved in, ISS

centriole assembly (biological process, GO:0098534)
- RBM14 (RNA-binding protein 14): involved in, ISS

centriole replication (biological process, GO:0007099)
- CEP63: involved in, ISS
- POC1B: involved in, ISS
- PLK4 (Serine/threonine-protein kinase PLK4): involved in, ISS

centriole-centriole cohesion (biological process, GO:0010457)
- KIF3A (Kinesin-like protein KIF3A): involved in, ISS

centrosome cycle (biological process, GO:0007098)
- CEP68 (Centrosomal protein of 68 kDa): involved in, ISS
- HAUS2 (HAUS augmin-like complex subunit 2): involved in, ISS

centrosome duplication (biological process, GO:0051298)
- USP33: involved in, ISS

ceramide metabolic process (biological process, GO:0006672)
- ORMDL3 (ORM1-like protein 3): involved in, ISS
- ORMDL1 (ORM1-like protein 1): involved in, ISS

cerebellar Purkinje cell differentiation (biological process, GO:0021702)
- FAIM2 (Protein lifeguard 2): involved in, ISS

cerebellar Purkinje cell layer development (biological process, GO:0021680)
- FAIM2: involved in, ISS

cerebellar granular layer development (biological process, GO:0021681)
- FAIM2: involved in, ISS
